Organism: Caenorhabditis elegans
Source: WormBase phenotype annotations

Genes whose perturbation gives this phenotype (2):
- gtl-2 (LSDAT_euk domain-containing protein): (allele) WBPaper00036046
- nhx-5 (Sodium/hydrogen exchanger): (allele) WBPaper00066025

Phenotype: cation homeostasis variant
Animals exhibit variations in the regulation of levels, transport, and metabolism of cations within a cell or between a cell and its external environment, compared to control.
Identifier: WBPhenotype:0002073
Parent terms: is a organism homeostasis metabolism variant
